Organism: Homo sapiens
Source: miEAA, GO Annotations mature

microRNAs (1):
hsa-miR-21-5p

microRNA set: positive regulation of T-helper 17 type immune response (GO:2000318)
